Curated Gene Ontology annotations of one organism
Evidence codes: IDA direct assay

periplasmic space (cellular component, GO:0042597)
- P86323 (Cytochrome c2): located in, IDA PMID:20697695

Organism: Rhodoplanes tepidamans
